Cerebellar Purkinje layer atrophy
Homo sapiens, Human Phenotype Ontology gene annotations

Atrophy of the cerebellum affecting primarily the Purkinje cell layer.

Identifier: HP:0012082
Parent terms: is a Cerebellar atrophy

Genes with this phenotype in their diseases (2):
- ATXN2 (ataxin 2): Spinocerebellar ataxia type 2 (ORPHA:98756, frequent)
- TBP (TATA-box binding protein): Spinocerebellar ataxia type 17 (ORPHA:98759, frequent)
